Inositol Metabolism
Rattus norvegicus, SMPDB, Enrichment Map gene sets

Identifier: SMP0000011
Note: members projected from human orthologs

Genes (19):
- Ambra1 (autophagy and beclin 1 regulator 1)
- Becn1 (beclin 1)
- Fig4 (FIG4 phosphoinositide 5-phosphatase)
- Impa1 (inositol monophosphatase 1)
- Inpp1 (inositol polyphosphate-1-phosphatase)
- Inpp4a (inositol polyphosphate-4-phosphatase type I A)
- Ipmk (inositol polyphosphate multikinase)
- Ippk (inositol-pentakisphosphate 2-kinase)
- Isyna1 (inositol-3-phosphate synthase 1)
- Itpk1 (inositol-tetrakisphosphate 1-kinase)
- Itpka (inositol-trisphosphate 3-kinase A)
- Miox (myo-inositol oxygenase)
- Pi4ka (phosphatidylinositol 4-kinase alpha)
- Pik3c3 (phosphatidylinositol 3-kinase, catalytic subunit type 3)
- Pik3r4 (phosphoinositide-3-kinase, regulatory subunit 4)
- Pikfyve (phosphoinositide kinase, FYVE-type zinc finger containing)
- Plcd3 (phospholipase C, delta 3)
- Ptpmt1 (protein tyrosine phosphatase, mitochondrial 1)
- Vac14 (VAC14 component of PIKFYVE complex)
